Organism: Homo sapiens
Source: Harmonizome dataset Pathway Commons Protein-Protein Interactions
Set type: interacting protein
Association: protein-protein associations from low-throughput or high-throughput protein-protein interaction data
Measurement: association by data aggregation

Genes (7):
- SIRT7 (sirtuin 7)
- CIAO1 (cytosolic iron-sulfur assembly component 1)
- CSNK2A1 (casein kinase 2 alpha 1)
- UBC (ubiquitin C)
- CIAO2B (cytosolic iron-sulfur assembly component 2B)
- MMS19 (MMS19 cytosolic iron-sulfur assembly component)
- ELAVL1 (ELAV like RNA binding protein 1)

Gene set: MAK16
MAK16 homolog (S. cerevisiae).  (NCBI Entrez Gene Database, 84549)
Link: http://www.ncbi.nlm.nih.gov/gene/84549
